Organism: Schizosaccharomyces pombe
Source: PomBase single-locus phenotype annotations

Genes whose perturbation gives this phenotype (8):
- apm1 (AP-1 complex subunit mu): apm1delta (deletion, microscopy) PMID:27974503
- bch1 (ChAPs family protein): bch1delta (deletion, microscopy) PMID:27974503
- its3 (1-phosphatidylinositol-4-phosphate 5-kinase): its3-1 (amino_acid_mutation, Not assayed or wild type, microscopy) PMID:40931936
- mam2 (pheromone p-factor receptor Mam2): mam2-S53L (amino_acid_mutation, Not assayed or wild type, microscopy) PMID:25157670; mam2-S53L,A57L (amino_acid_mutation, Not assayed or wild type, microscopy) PMID:25157670; mam2-G49L,S53L (amino_acid_mutation, Not assayed or wild type, microscopy) PMID:25157670; 1 more
- pom1 (DYRK family cell polarity protein kinase Pom1): pom1-5PxxP* (amino_acid_mutation, Not assayed or wild type, microscopy) PMID:21703453
- pps1 (CDP-diacylglycerol-serine O-phosphatidyltransferase Pps1): pps1delta (deletion, microscopy) PMID:27852900
- sec3 (exocyst complex subunit Sec3): sec3-2 (amino_acid_mutation, Not assayed or wild type, microscopy) PMID:40931936
- tea4 (tip elongation aberrant protein Tea4): tea4-RVxF* (amino_acid_mutation, Not assayed or wild type, microscopy) PMID:21703453; tea4-SH3 (amino_acid_mutation, Not assayed or wild type, microscopy) PMID:21703453

Phenotype: decreased protein localization to plasma membrane of cell tip during vegetative growth
A cell phenotype observed in the vegetative growth phase of the life cycle in which the localization of a protein to the plasma membrane surrounding the cell tip is decreased.
Identifier: FYPO:0003771
Synonyms: decreased protein localisation to plasma membrane of cell tip during vegetative growth; decreased protein localization in plasma membrane of cell tip during vegetative growth; decreased protein localization to plasma membrane of cell end during vegetative growth; reduced protein localization to plasma membrane of cell tip during vegetative growth
Parent terms: is a decreased protein localization to plasma membrane during vegetative growth
